Organism: Homo sapiens
Source: Enrichr library lncHUB lncRNA Co-Expression
Set type: genes whose expression correlates most with the named gene across public RNA-seq samples
Resource: https://amp.pharm.mssm.edu/lnchub/

Genes (100):
ENKD1, EFCAB6, DRC7, MDH1B, PIERCE1, NOXA1, RIBC1, DNAL4, GAS2L2, RAB36, SPAG8, DALRD3, MORN5, NEIL1, NPHP1, CIMIP6, CFAP90, NME5, CFAP46, SPEF1, MORN2, DNAAF8, DRC3, CFAP70, CLBA1,
VWA3A, FBXO15, LIAT1, CAPSL, ZMYND10, DNAAF3, COQ4, RABL2A, CFAP65, CFAP43, CFAP99, NUDT17, LRRC46, EDF1, RABL2B, WDR38, CFAP184, CIMAP3, ENO4, SPA17, DRC12, IFT27, LRTOMT, KLHDC9, TMEM232,
RSPH1, DRC2, LRRC23, CFAP144, C11orf16, CCDC40, LRRC71, EFCAB12, AK8, CFAP157, CFAP53, IFT43, CFAP276, TSNAXIP1, CFAP77, ARMC3, CBY1, TTC21A, TEKT2, SPATA17, MORN1, CCDC157, ROPN1L, CCDC74B, DNAI4,
OSCP1, CCDC78, CCDC24, CETN2, CFAP45, DNAAF1, DYNLRB2, CFAP96, DNAI1, CCDC30, ODAD1, FANK1, CFAP100, WDR93, DNALI1, SPEF2, CDRT4, TUBA4B, CATIP, ANKS3, ODAD4, CFAP91, MPPED1, SPACA9, DENND6B

Set: EFCAB6-AS1
